GO term: protein methylesterase activity
Species: Candida albicans SC5314
Database: Gene Ontology annotations
Description: Catalysis of the reaction: protein amino acid methyl ester + H2O = protein amino acid + methanol.
Identifier: GO:0051723
Synonyms: protein carboxylic ester hydrolase activity
Parent terms: is a carboxylic ester hydrolase activity; is a catalytic activity, acting on a protein
Aspect: molecular function
Evidence codes: IBA biological aspect of ancestor; IEA electronic annotation

Genes annotated directly (1):
- PPE1 (carboxylesterase-mitochondrial 37S ribosomal protein YmS2): enables, IEA; IBA
